NONHSAG037985
Homo sapiens, miEAA, NPInter mature

microRNAs (4):
hsa-miR-138-2-3p hsa-miR-190b-5p hsa-miR-28-3p hsa-miR-382-5p
